# GOBP_ENERGY_HOMEOSTASIS

Organism: Mus musculus
Source: MSigDB 2026.2.Mm, GO biological process

energy homeostasis

Members (158):
Acacb, Acbd7, Acvr1c, Adam29, Adrb1, Adrb2, Adrb3, Aldh7a1, Alk, Alkal2, Ampd2, Ampd3, Apoe, Appl2, Bcat2, Bcl7a, Bmal1, Bmp8b, Bola3, C1qtnf4, C1qtnf9, Ccdc198, Ccdc92, Cckar, Ccl2,
Cd36, Ceacam2, Cebpa, Cfh, Clic5, Cntn2, Cntnap2, Col6a1, Crebbp, Crtc1, Crtc3, Dll1, Edn2, Eif4g1, Enho, Enpp1, Fabp1, Fabp2, Fcor, Flcn, Fmo1, Fmo2, Fmo4, Gdf15, Gdf3,
Gfral, Gpbar1, Gpr180, Gpr39, Gpr82, Guca2b, Gusb, Hsp90aa1, Igf2bp2, Irx3, Lep, Lepr, Lipa, Mapk14, Mapk8, Mc4r, Mchr1, Metrnl, Mex3c, Mfsd2a, Mir1193, Mir1197, Mir134, Mir154, Mir299a,
Mir299b, Mir300, Mir323, Mir329, Mir369, Mir376a, Mir376b, Mir376c, Mir377, Mir379, Mir380, Mir381, Mir382, Mir409, Mir410, Mir411, Mir412, Mir453, Mir485, Mir487b, Mir494, Mir495, Mir496a, Mir496b, Mir539,
Mir541, Mir543, Mir544, Mir654, Mir666, Mir667, Mir668, Mir679, Mir758, Mlxipl, Mrap2, Naglu, Nmu, Nmur2, Nr1d2, Nr4a3, Oma1, Otud3, Pask, Pcsk1n, Pik3ca, Pm20d1, Pnpla3, Ppard, Pparg,
Ppargc1a, Ppargc1b, Pprc1, Prcp, Prkaa1, Prkaa2, Prlh, Rasal2, Rmi1, Rrp8, Sct, Sctr, Sgip1, Sirt1, Slc25a25, Slc35d3, Sorl1, Sqstm1, Stat3, Stk39, Sucnr1, Suv39h1, Tbl1xr1, Tmem18, Trpv1,
Trpv4, Tsku, Twist1, Ubb, Ucn3, Ucp1, Vgf, Wnk4

Exact source: GO:0097009
